Organism: Homo sapiens
Source: miEAA, NPInter mature

microRNAs (1):
- hsa-miR-106a-3p

microRNA set: N4BP2L2-IT1
